# torsion dystonia 4

Organism: Rattus norvegicus
Source: Rat Genome Database disease ontology annotations
Evidence codes: ISO sequence orthology

A dystonia that is characterized by progressive laryngeal and cervical dystonia (onset in the second to third decade of life) followed by involvement of other muscles, such as the neck or limbs that has material basis in autosomal dominant inheritance of heterozygous mutation in the tubulin beta 4A class IVa (TUBB4A) gene on chromosome 19p13.

Genes annotated directly (1):
- Tubb4a (tubulin, beta 4A class IVa): ISO from CTD; ISO from OMIM; ISO from ClinVar PMID:23424103

Identifier: DOID:0090041
Synonyms: dystonia musculorum deformans 4; DYT4; hereditary whispering dysphonia; torsion dystonia 4, autosomal dominant; torsion dystonia 4, autosomal dominant type
Parent terms: is a autosomal dominant disease; is a Voice Disorders; is a Dystonia Musculorum Deformans
